adherens junction assembly (GO:0034333)
Drosophila melanogaster, FlyEnrichr library GO Biological Process GeneRIF Predicted zscore

Set type: genes predicted for the term from their co-expression with genes already linked to it

Genes (38):
- trr (trithorax-related)
- Pak3 (Pak3)
- enok (enoki mushroom)
- Src42A (Src oncogene at 42A)
- Polr2A (RNA polymerase II subunit A)
- Kdm2 (Lysine demethylase 2)
- Map205 (Microtubule-associated protein 205)
- hyd (hyperplastic discs)
- aop (anterior open)
- mld (molting defective)
- Akt (Akt kinase)
- Ino80 (INO80 complex subunit)
- kuz (kuzbanian)
- kibra (kibra)
- east (enhanced adult sensory threshold)
- Dcr-1 (Dicer-1)
- mop (myopic)
- hang (hangover)
- Nup98-96 (Nucleoporin 98-96kD)
- Spc105R (Spc105-related)
- shn (schnurri)
- pds5 (precocious dissociation of sisters 5)
- Sym (Symplekin)
- Sos (Son of sevenless)
- disp (dispatched)
- RasGAP1 (Ras GTPase activating protein 1)
- Nipped-A (Nipped-A)
- mTor (mechanistic Target of rapamycin)
- mei-41 (meiotic 41)
- Nup153 (Nucleoporin 153kD)
- fs(1)h (female sterile (1) homeotic)
- cnk (connector enhancer of ksr)
- kug (kugelei)
- rno (rhinoceros)
- Ge-1 (Ge-1)
- Tollo (tollo)
- Mi-2 (Mi-2)
- Rok (Rho kinase)
